Organism: Drosophila melanogaster
Source: FlyEnrichr library GO Biological Process 2018
Set type: genes annotated to a Gene Ontology biological process

Genes (62):
alphaCOP, ArfGAP3, bai, Bet1, Bet3, Bet5, beta'COP, betaCOP, boca, CG13887, CG17883, CG3104, CG31787, CG32069, CG4293, CG5510, CG7011, CG9308, CHOp24, cni, Cog3, deltaCOP, eca, epsilonCOP, ergic53,
GABPI, gammaCOP, Gos28, KdelR, l(3)76BDm, loj, Madm, Membrin, Mppe, opm, p115, p24-1, p24-2, PAPLA1, PGAP1, PGAP5, Rab1, Rab19, Rab30, S, Sar1, Sec13, Sec16, Sec22, Sec23,
Sec31, Syx5, Tango1, Trs20, Trs23, Trs31, Trs33, Vti1a, Vti1b, Yif1, Ykt6, Zw10

Gene set: ER to Golgi vesicle-mediated transport (GO:0006888)
